Gene set: phosphatidic acid metabolic process (GO:0046473)
Species: Drosophila melanogaster
Database: FlyEnrichr library GO Biological Process GeneRIF Predicted zscore
Set type: genes predicted for the term from their co-expression with genes already linked to it

Genes (49):
Acsl Afti Als2 anchor ATP8B bchs beta-Spec Bruce bun CenG1A CG3632 chico Dhc64C dia dlg1 drpr Dys fwd gzl Hcs Itpr jar jvl klar kug
Lpin Lrrk mbc Mctp Nf1 pain par-1 Pcf11 Pkn PlexA PlexB rhea Sap-r scb scrib shot Slik Tango1 Tnks tud WASp Wdr62 wit wnd
